Organism: Homo sapiens
Source: Harmonizome dataset GO Biological Process Annotations
Set type: biological process
Association: gene-biological process associations from curated gene annotations
Measurement: association by literature curation

Genes (10):
- IWS1 (interacts with SUPT6H, CTD assembly factor 1)
- KHDRBS1 (KH RNA binding domain containing, signal transduction associated 1)
- NCBP2 (nuclear cap binding protein subunit 2)
- NUDT4 (nudix hydrolase 4)
- NUP153 (nucleoporin 153)
- SETD2 (SET domain containing 2, histone lysine methyltransferase)
- SUPT6H (SPT6 homolog, histone chaperone and transcription elongation factor)
- THOC5 (THO complex subunit 5)
- TPR (translocated promoter region, nuclear basket protein)
- ZC3H3 (zinc finger CCCH-type containing 3)

Set: regulation of rna export from nucleus
Any process that modulates the frequency, rate or extent of the directed movement of RNA from the nucleus to the cytoplasm. (Gene Ontology, GO_0046831)
Link: http://amigo.geneontology.org/amigo/term/GO:0046831
